Structure: descending neuron of the posterior brain DNp06
Species: Drosophila melanogaster
Database: Alliance of Genome Resources curated wild-type expression
Description: Descending neuron belonging to the DNp group, having a cell body posterior to the posterior to the posterior lateral protocerebrum (Matsuo et al., 2016; Namiki et al., 2018). The primary neurite extends anteriomedially, turns ventrally at the medial side of the PLP and branches, to form postsynaptic terminals in the ipsilateral antennal mechanosensory and motor center (AMMC) zones A and B, wedge, anterior ventrolateral protocerebrum (AVLP), the LC4 glomerulus of the posterior ventrolateral protocerebrum (PVLP), inferior clamp and gorget (Matsuo et al., 2016). A branch extends posterioventrally to form presynaptic terminals in the saddle and posterior gnathal ganglion (Matsuo et al., 2016). It does not cross the midline and descends on the ipsilateral side of the cervical connective, then fasciculates with the dorsal lateral tract of the ventral cervical fascicle (Namiki et al., 2018). There is one of these cells per hemisphere (Namiki et al., 2018). It is cholinergic (Cheong et al., 2024).
Identifier: FBbt:00047639
Synonyms: AMMC-Di5; antennal mechanosensory and motor center AMMC Di5 neuron; DNlt005; DNp06
Parent terms: is a supraesophageal ganglion neuron; is a descending neuron of the posterior brain; is a adult cholinergic neuron

Genes expressed here (1):
- Rcd-1r (Rcd-1 related): (adult stage, in situ reporter) PMID:26762251
